detection of molecule of fungal origin
Sus scrofa, Gene Ontology annotations

The series of events in which a stimulus from a molecule of fungal origin is received and converted into a molecular signal.

Identifier: GO:0032491
Synonyms: detection of fungal associated molecule; detection of fungus associated molecule
Parent terms: is a response to molecule of fungal origin; is a detection of chemical stimulus; is a detection of external biotic stimulus
Aspect: biological process
Evidence codes: IEA electronic annotation

Genes annotated directly (1):
- CLEC7A (C-type lectin domain containing 7A): involved in, IEA
